MLXIPL (MLX interacting protein like)
Homo sapiens, ChEA3 tissue library, breast

Content: genes co-expressed with the factor in samples of this tissue

Co-expressed genes (300):
AQP7, PFKFB1, SLC29A4, ITGA7, KCNIP2, SLC19A3, ALDH2, ALDH1L1, C14orf180, TRARG1, GPD1, PALM, NPR1, AOC3, ACACB, CEBPA, SLC7A10, CIDEC, RDH5, ASPNAT, TMEM37, DGAT2, HEPN1, CD300LG, HSPB6,
AGPAT2, LIPE, KANK3, PLIN1, PNPLA2, GYG2, PKDCC, HSPB7, PTH1R, CIDEA, SEMA3G, ACADS, RBP4, GPAM, ITIH5, NOTCH4, ADIPOQ, SORBS1, GPX3, TNS1, SCN4A, GDPD5, NATD1, ACVR1C, BOK,
CNTFR, AQP7P1, CCDC69, LPL, DTX1, PPP1R1A, COQ8A, SYNPO, TNS2, MGLL, MTARC1, ARHGEF15, ACSM5, AC255361.1, GPIHBP1, PLIN4, GLYAT, ATP1A2, LEP, SCARF1, RETSAT, HSPA12B, TIE1, BTNL9, ADCY4,
ITSN1, ELMOD3, CDH23, LIMS2, AL513122.2, MOCS1, PDE2A, PLXNA4, PCDH12, CD36, SIK2, GPR146, ROBO4, RASIP1, ADH1B, PTPRS, CTIF, C1QTNF1, EBF1, LILRB5, ABCC6, DIPK2B, PCK1, CFD, PLAAT5,
SCRN2, PALMD, CDH5, VWF, PC, CDO1, BHMT2, KLB, ADRA2A, PHLDB1, GPT, ARHGEF40, MRAP, SNTA1, ALPK3, RAPGEF3, EGFL7, DOCK6, SLC25A42, ECM2, DEFB132, CRHBP, NOS3, FLT4, NMUR1,
SCN4B, RP11-96C23.11, VEGFB, THRSP, HSPB2-C11orf52, PCOLCE2, TEK, FZD4, CCDC3, DAAM2, CPM, PDZD2, SH2D3C, DCHS1, MCAM, HSPG2, TNXB, ANGPTL2, DLL4, PLPP7, SIDT2, IRX6, PTPRB, LRP1, PRR5,
PLEKHG6, DPT, ECHDC3, RP5-1052I5.2, PFKFB3, GJA4, HYAL1, DMGDH, FES, DOC2B, ADGRA2, LDHD, GHR, STAT5A, CLDN5, LTBP4, SHE, KIF26A, PLIN5, DGAT1, LCAT, PNMA8B, PRRT4, FHL1, AOC4P,
MYOM1, TBX15, PDK2, ACSS2, EZH1, MEOX1, CAMK1, EXOC3L1, CYGB, CBX7, TCF15, ABHD15, KLHL31, CLEC14A, ENG, LRP3, AQP7P2, AQP1, RAMP2, LAIR1, CES1, DEPP1, AIFM2, ZBTB47, FXYD1,
MRAS, EHD2, TBKBP1, TLCD2, ZCCHC24, ZNF423, CYB5R3, STAB1, CTD-2135J3.4, HSD17B13, TMEM132C, SHROOM4, PDE3B, MYO1C, GIMAP6, GSN, SLC27A1, TCN2, CASKIN2, LRP5, TESK1, GALNT15, LGI4, PKD1L2, STBD1,
ACVRL1, PER1, MAOA, FCN3, ADCYAP1R1, GYPC, SLIT3, C2CD4C, CA4, SOX18, PPARG, SERPINF1, ALAD, PLAC9, ADAM33, KANK2, TAMALIN, MAN2A2, AVPR2, IGF1, ZBTB16, C1orf115, CRY2, HRC, PALM2AKAP2,
FLYWCH1, SULT2A1, ACBD4, ZNF219, TECPR1, PRELP, TYRO3, KLC4, HDAC5, RARRES2, SHANK3, TNN, EBF2, HAAO, CHRDL1, CROCCP2, TTLL10, ADAMTS10, FOXN3, CD34, RASA4B, SEMA6B, NCKAP5L, EML3, KCNJ8,
RP1-302G2.5, RFX2, RP11-574E24.3, PEAR1, SOCS3, MYRIP, LDB2, EPHX1, TFE3, SUN2, DAPK2, ABCD2, RAB3IL1, TNFSF12, ABHD14B, CCM2L, KIAA1614, C6, ART4, MAP3K11, FNDC4, EPAS1, ADH1C, RUNX1T1, SYNE3
